ATG101 (Homo sapiens): relations recorded in curated interaction databases

ATG101 interacts with ALDH9A1 (BioGRID) [PMID 20562859]; ANKFY1 (IntAct/BioGRID) [PMID 20562859]; ARG1 (IntAct/BioGRID) [PMID 20562859]; ASNS (IntAct/BioGRID) [PMID 20562859]; ATG12 (BioGRID) [PMID 23392225]; ATG13 (IntAct/DIP/BioGRID) [PMID 19597335, 20562859, 23392225, 24100292, 24290141, 25686248 and 7 more]; ATG14 (BioGRID) [PMID 30081750, 34502089]; ATG16L1 (IntAct/BioGRID) [PMID 23392225]; ATG4A (BioGRID) [PMID 24100292]; ATG5 (IntAct/BioGRID) [PMID 23392225]; ATG9A (BioGRID) [PMID 34369648]; BCOR (BioGRID) [PMID 26687479]; BECN1 (BioGRID) [PMID 30081750]; BRK1 (BioGRID) [PMID 33961781]; C9orf72 (BioGRID) [PMID 27617292, 30669939]; CBR1 (IntAct/BioGRID) [PMID 20562859]; CCPG1 (BioGRID) [PMID 35271311]; CDC37 (BioGRID) [PMID 20562859]; CLK1 (BioGRID) [PMID 36736316]; CLK2 (BioGRID) [PMID 36736316]; CLK3 (BioGRID) [PMID 36736316]; CNTLN (BioGRID) [PMID 33961781]; COPA (IntAct/BioGRID) [PMID 20562859]; COPG1 (BioGRID) [PMID 20562859]; CSNK2B (IntAct/BioGRID) [PMID 21900206].
ATG101 interacts with CYP51A1 (BioGRID) [PMID 35271311]; DDX39A (BioGRID) [PMID 32393512]; DOCK6 (BioGRID) [PMID 35271311]; DPPA4 (BioGRID) [PMID 26687479]; DSC1 (IntAct/BioGRID) [PMID 20562859]; EMC8 (BioGRID) [PMID 35271311]; ETFA (IntAct/BioGRID) [PMID 20562859]; FAM221B (IntAct/BioGRID) [PMID 28514442, 33961781]; FKBP4 (IntAct/BioGRID) [PMID 20562859]; FOXO3 (IntAct/BioGRID) [PMID 20562859, 23640897]; GABARAP (IntAct/BioGRID) [PMID 20562859, 24100292]; GABARAPL1 (IntAct) [PMID 20562859]; GABARAPL2 (IntAct) [PMID 20562859]; HADHA (IntAct/BioGRID) [PMID 20562859]; HADHB (IntAct/BioGRID) [PMID 20562859]; HK1 (IntAct/BioGRID) [PMID 20562859]; HSBP1 (BioGRID) [PMID 33961781, 35271311]; HUS1 (BioGRID) [PMID 35271311]; HUWE1 (BioGRID) [PMID 34502089]; KRT77 (IntAct) [PMID 20562859]; LARS1 (IntAct/BioGRID) [PMID 20562859]; LONP1 (IntAct/BioGRID) [PMID 20562859]; LRPPRC (IntAct/BioGRID) [PMID 20562859]; LRRC15 (BioGRID) [PMID 33961781]; MAP1LC3A (IntAct/DIP/BioGRID) [PMID 24100292, 24290141].
ATG101 interacts with MAP1LC3B (IntAct/DIP/BioGRID) [PMID 24290141]; MAP1LC3C (IntAct/DIP/BioGRID) [PMID 20562859, 24290141]; MID1 (BioGRID) [PMID 34502089]; MYH2 (IntAct/BioGRID) [PMID 20562859]; MYH4 (IntAct/BioGRID) [PMID 20562859]; MYL3 (IntAct/BioGRID) [PMID 21988832]; NCOA5 (BioGRID) [PMID 35271311]; ONECUT1 (BIND) [PMID 14988562]; PA2G4 (IntAct/BioGRID) [PMID 20562859]; PCGF1 (BioGRID) [PMID 26687479]; PDHA1 (BioGRID) [PMID 20562859]; PFKL (BioGRID) [PMID 20562859]; PGK1 (IntAct/BioGRID) [PMID 20562859]; PIK3C3 (BioGRID) [PMID 30081750]; POU5F1 (BioGRID) [PMID 26687479]; PRKDC (IntAct/BioGRID) [PMID 20562859]; PRMT1 (BioGRID) [PMID 35271311]; PTCH1 (BioGRID) [PMID 29453315]; PTGR3 (BioGRID) [PMID 33961781]; RB1CC1 (IntAct/DIP/BioGRID) [PMID 19597335, 20562859, 23392225, 24290141, 25686248, 33961781 and 2 more]; RBMX (BioGRID) [PMID 35271311]; RNF40 (BioGRID) [PMID 34502089]; RPA1 (IntAct/BioGRID) [PMID 20562859]; RTN4 (BioGRID) [PMID 35271311]; SAFB (BioGRID) [PMID 35271311].
ATG101 interacts with SAFB2 (BioGRID) [PMID 35271311]; SSRP1 (IntAct/BioGRID) [PMID 20562859]; STAMBP (BioGRID) [PMID 32453962]; STUB1 (BioGRID) [PMID 34502089]; TARS1 (IntAct/BioGRID) [PMID 20562859]; TNIP1 (BioGRID) [PMID 36898370]; UBA5 (IntAct/BioGRID) [PMID 20562859]; UFL1 (BioGRID) [PMID 32807901]; ULK1 (IntAct/DIP/BioGRID) [PMID 19597335, 21460634, 23392225, 24290141, 25686248, 33961781 and 3 more]; ULK2 (IntAct/BioGRID) [PMID 20562859, 33961781, 35271311]; UVRAG (BioGRID) [PMID 30081750]; VARS1 (IntAct/BioGRID) [PMID 20562859]; WASHC3 (IntAct/BioGRID) [PMID 28514442, 33961781]; WDR41 (BioGRID) [PMID 27617292]; WIPI1 (BioGRID) [PMID 33499712]; WIPI2 (BioGRID) [PMID 34502089]; YWHAE (BioGRID) [PMID 35271311].
ATG101 is in a complex with ATG13 (IntAct/CORUM) [PMID 14681455, 19211835, 19597335, 20056399, 21258367, 21795849 and 2 more]; C9orf72 (CORUM) [PMID 27193190]; RB1CC1 (IntAct/CORUM) [PMID 14681455, 19211835, 19597335, 20056399, 21258367, 21795849 and 2 more]; SMCR8 (CORUM) [PMID 27193190]; ULK1 (IntAct/CORUM) [PMID 14681455, 19211835, 19597335, 20056399, 21258367, 21795849 and 2 more]; WDR41 (CORUM) [PMID 27193190].